Organism: Caenorhabditis elegans
Source: WormEnrichr library KEGG 2019
Set type: genes taking part in a curated pathway

Genes (19):
- num-1 (Numb-related protein 1;PID domain-containing protein)
- aph-1 (Gamma-secretase subunit aph-1)
- hop-1 (Presenilin hop-1)
- pen-2 (Gamma-secretase subunit pen-2)
- dsh-2 (DiSHevelled related)
- adm-4 (Disintegrin and metalloproteinase domain-containing protein 17 homolog)
- hda-1 (Histone deacetylase 1)
- lag-1 (Suppressor of hairless protein homolog)
- skp-1 (mammalian SKIP (Ski interacting protein) homolog)
- sel-12 (Presenilin sel-12)
- hda-3 (Histone deacetylase)
- hda-2 (Putative histone deacetylase 2)
- cbp-1 (Protein cbp-1)
- aph-2 (Nicastrin)
- ctbp-1 (C-terminal-binding protein 1)
- pcaf-1 (histone acetyltransferase)
- cir-1 (CBF1-interacting co-repressor CIR N-terminal domain-containing protein)
- dsh-1 (DiSHevelled related)
- spe-4 (Presenilin spe-4)

Gene set: Notch signaling pathway
